Organism: Mus musculus
Source: CellMarker 2.0
Tissue: Bone marrow
Condition: Fibrosarcoma

Marker genes (1):
- Pecam1 (platelet/endothelial cell adhesion molecule 1): experiment (PMID 34675917)

Cell type: Endothelial cell, Bone marrow, Fibrosarcoma
Cell Ontology: CL:0000115
Papers: GM-CSF Nitration Is a New Driver of Myeloid Suppressor Cell Activity in Tumors. Frontiers in immunology 2021 (PMID 34675917)
